Organism: Drosophila melanogaster
Source: FlyEnrichr library GO Biological Process GeneRIF
Set type: genes linked to the term through PubMed papers that mention both

Genes (10):
- bam (bag of marbles)
- BigH1 (Histone H1 variant BigH1)
- cuff (cutoff)
- dany (distal antenna-young)
- Ets96B (Ets96B)
- Kdm4A (Lysine demethylase 4A)
- lncRNA:flam (flamenco)
- piwi (P-element induced wimpy testis)
- rhi (rhino)
- wge (winged eye)

Set: regulation of chromatin silencing (GO:0031935)
